ZNF653 (zinc finger protein 653)
Homo sapiens, ChEA3 tissue library, cervix

Content: genes co-expressed with the factor in samples of this tissue

Co-expressed genes (300):
NFKBIL1, SAMD1, SF3A2, PRR14, NR1H2, TCF3, CPTP, DOHH, RAB40C, CDC34, SETD1A, RAVER1, ZNF768, C1QL1, MAP1S, AGPAT2, ELK1, SAMD10, ABCD1, TEAD4, ZNF628, HSPBP1, RNF208, TSC22D4, FBXL16,
NR2F6, ZNF579, B4GALT2, ZNRF2P1, MED25, DDX54, FKBP8, AC112497.1, EMD, SPINDOC, HYAL3, PEMT, GNMT, TMUB1, HMG20B, RP11-5A19.5, SGTA, ZNF524, FBRSL1, CAMSAP3, TTC9B, BTBD2, CHERP, ARRDC2, WBP1LP2,
NSMF, MATK, NCLN, RARA, NACC1, DVL1, ZNF837, GATA2, MSLNL, INTS15, PIERCE1, HSD17B1P1, SSTR5, RP13-128O4.3, GARIN5A, RNF44, CYBA, PEX14, MEN1, UBQLN4, NOC4L, MAP3K10, GIT1, ZNF865, SPACDR,
MAP2K7, RAB11B, ZNF784, U2AF2, SYDE1, PYCR1, CDC37, METTL26, CDR2L, SERPINF2, FRS3, MESP1, DNAAF5, MIF, TNK1, ALDOA, FCHO1, PDE6G, PCGF2, SCAF1, CRIP1, ZNF672, RASSF7, DMTN, DCAF15,
RTL8A, UBQLN4P1, POLR2E, EEF2, FAM222A, ECE2, PRKAR1B, PPAN-P2RY11, ACD, CCDC86, CCNO, THOP1, AXIN1, PHETA1, ZNF358, RIN1, AMH, CCDC102A, REPIN1, FARSA, MRPL28, DDA1, CCDC124, MCRIP2P1, GRIN1,
RPL18, CRTC2, MPG, MISP, ITPKA, AC005077.14, ARAF, PTBP1, KRTAP5-1, AKT1S1, ZYX, SLC19A1, PPAN, BORCS8-MEF2B, PRKCSH, MLST8, PLIN3, TMCC2, MRPL4, ARHGDIA, PAQR4, MNX1, SLC25A39, ZNF777, FSCN1,
PTPN23, POMGNT2, UBL4A, DUSP9, EIF3G, CTU1, MBD6, SIX2, THAP4, AGAP3, ATP5MF-PTCD1, C1QTNF12, SLC25A6, REXO1, BBLN, ZNF598, IMPDH1, TMEM259, EFNA3, PPP6R1, ORAI1, SLC2A4RG, NOL3, ATN1, CSNK1G2,
SAP25, SOX12, B4GALT3, CCDC154, CARM1, LY6K, COPE, PAGR1, RRP9, TCAP, FOXF2, SH2B2, ZNF282, INO80E, PELP1, CLDN9, UNC119, NLRX1, SSBP4, YIPF2, TSR3, STBD1, SAC3D1, PWWP2B, JOSD2,
LRP5, LRRC61, KIAA2013, SDHAF1, SRM, CBX8, BAG6, BGLAP, GORASP1, CDC42EP1, RPP25, WDR18, GYS1, ZIC2, ZNF296, UBALD1, C6orf136, FA2H, WIZ, UBE2M, TLX3, POLD1, ZBTB12, SIRT6, CDKN1B,
BORCS6, OTX1, SPATC1L, PCSK4, MEF2B, PPME1, RAD23A, OTUD5, RNF187, PRR12, RNF126, LHPP, SLX9, KLF16, ZNF385A, PRMT1, ARL8A, MRPL38, ENDOG, SLC10A3, BCKDK, GALR2, CTD-2550O8.5, GRIN2D, B4GALT7,
IGLJCOR18, RP11-540D14.8, IRS2, MRPL54, GMEB2, RRAS, PLPPR2, FAM174C, SCYL1, FHL3, ALG3, C19orf73, WFIKKN1, TAB1, RP11-565P22.6, LLNLR-304A6.2, ZNF787, PRICKLE3, RPS11, EIF3B, SNRNP70, TRPM2, AC068134.10, GDI1, C17orf100,
VPS37C, FBXL14, APEX2, ANO8, SYNGR4, BARX1, NPRL3, SRMS, SLC45A3, RNF40, RNF220, AC006011.4, EMC6, ANKRD13B, RASGEF1C, TFE3, WIPI2, STX10, TRABD, SLC34A3, DOT1L, ADAT3, MMP23B, MRPL12, SCAND1
